Organism: Mus musculus
Source: Alliance of Genome Resources disease annotations
Evidence codes: IEA electronic annotation

Associated genes (1):
- Dyrk1b (dual-specificity tyrosine phosphorylation regulated kinase 1b): implicated via orthology, IEA based on DYRK1B (Hsa)

Disease: abdominal obesity-metabolic syndrome 3
An abdominal obesity-metabolic syndrome that has material basis in heterozygous mutation in the DYRK1B gene on chromosome 19q13.
Identifier: DOID:0060612
Synonyms: AOMS3; central obesity, type 2 diabetes, hypertension, and early-onset coronary artery disease; DYRK1B-related condition
Parent terms: is a abdominal obesity-metabolic syndrome
